# serotonin-gated cation-selective signaling pathway

Organism: Gallus gallus
Source: Gene Ontology annotations
Aspect: biological process
Evidence codes: IEA electronic annotation

The series of molecular signals initiated by serotonin binding to a seratonin receptor on the surface of the target cell, followed by the movement of ions through a channel in the receptor complex. Ends with regulation of a downstream cellular process, e.g. transcription.

Genes annotated directly (1):
- HTR3A (5-hydroxytryptamine receptor 3A): involved in, IEA

Identifier: GO:0140227
Synonyms: 5-HT-gated cation-selective signaling pathway; 5-HT-gated cation-selective signalling pathway; 5-hydroxytryptamine-gated cation-selective signaling pathway; 5-hydroxytryptamine-gated cation-selective signalling pathway; serotonin-gated cation-selective signalling pathway
Parent terms: is a serotonin receptor signaling pathway; is a ligand-gated ion channel signaling pathway
